positive regulation of constitutive secretory pathway
Sus scrofa, Gene Ontology annotations

Any process that activates or increases the frequency, rate or extent of constitutive secretory pathway.

Identifier: GO:1903435
Synonyms: up regulation of constitutive secretory pathway; up-regulation of constitutive secretory pathway; upregulation of constitutive secretory pathway
Parent terms: is a positive regulation of exocytosis; is a regulation of constitutive secretory pathway
Regulates: positively regulates constitutive secretory pathway
Aspect: biological process
Evidence codes: IEA electronic annotation

Genes annotated directly (1):
- RAB27A (RAB27A, member RAS oncogene family): involved in, IEA
